SAGA complex
Bos taurus, Gene Ontology annotations

A SAGA-type histone acetyltransferase complex that deubiquitinates H2A and/or H2B. This complex is organized into several functional submodules: a structural core including the activator binding module and consisting of ADA1 or a homolog, members of the SPT and TAF protein families as well as promotor recruitment factor TRRAP/TRA1, a histone acetyltransferase (HAT) module consisting of GCN5/KAT2A or PCAF/KAT2B, ADA2, ADA3/NGG1, and SGF29 or homologues thereof, a histone deubiquitinase (DUB) module consisting of ATXN7/SGF73, ATXN7L3/SGF11, ENY2/SUS1 and USP22/UBP8 or homologues thereof, and in some taxa a splicing module consisting of SF3B3 and SF3B5 or homologues thereof (not in fungi). In budding yeast also contains Spt8 which distinguishes it from SAGA-like (SLIK) complex (GO:0046695).

Identifier: GO:0000124
Synonyms: Spt-Ada-Gcn5-acetyltransferase complex
Parent terms: is a SAGA-type complex; is a peptidase complex
Aspect: cellular component
Evidence codes: IBA biological aspect of ancestor; IEA electronic annotation; ISS sequence or structural similarity

Genes annotated directly (8):
- TAF5L (TATA-box binding protein associated factor 5 like): part of, IBA
- ENY2 (ENY2 transcription and export complex 2 subunit): part of, IEA; ISS; IBA
- USP22 (ubiquitin specific peptidase 22): part of, ISS
- E1BNS4: part of, IEA; IBA
- TADA1 (transcriptional adaptor 1): part of, IBA; IEA
- TADA3 (transcriptional adaptor 3): part of, IBA; IEA
- TAF9 (TATA-box binding protein associated factor 9): part of, IBA; IEA
- E1BJ71: part of, IEA; IBA

Genes annotated directly: part of, IEA (11):
- ATXN7L3 (ataxin 7 like 3)
- KAT2A (lysine acetyltransferase 2A)
- LOC101906592 (transcription initiation factor TFIID subunit 12-like)
- LOC784572 (transcription factor SPT20 homolog)
- SGF29 (SAGA complex associated factor 29)
- SUPT20H (SPT20 homolog, SAGA complex component)
- SUPT3H (SPT3 homolog, SAGA and STAGA complex component)
- SUPT7L (SPT7 like, STAGA complex subunit gamma)
- TAF12 (TATA-box binding protein associated factor 12)
- TAF6 (TATA-box binding protein associated factor 6)
- TAF6L (TATA-box binding protein associated factor 6 like)
